Set: PMC5773178 SF2 9
Species: Homo sapiens
Database: Enrichr library PFOCR Pathways 2023
Study: PMC5773178
Set type: genes read from a pathway figure of a published paper
Resource: https://pfocr.wikipathways.org/

Genes (14):
- ATM (ATM serine/threonine kinase)
- BAD (BCL2 associated agonist of cell death)
- BID (BH3 interacting domain death agonist)
- CASP12 (caspase 12 (gene/pseudogene))
- CASP3 (caspase 3)
- CASP6 (caspase 6)
- CASP7 (caspase 7)
- CASP8 (caspase 8)
- CASP9 (caspase 9)
- FADD (Fas associated via death domain)
- FES (FES proto-oncogene, tyrosine kinase)
- MYD88 (MYD88 innate immune signal transduction adaptor)
- TRADD (TNFRSF1A associated via death domain)
- TRAF2 (TNF receptor associated factor 2)
